# TG(18:1(11Z)/22:4(7Z,10Z,13Z,16Z)/22:5(7Z,10Z,13Z,16Z,19Z))

Organism: Homo sapiens
Source: Harmonizome dataset HMDB Metabolites of Enzymes
Set type: metabolite
Association: protein-metabolite associations by manual literature curation
Measurement: association by literature curation

Genes (34):
APOA1, APOA4, APOA5, APOB, APOC3, APOE, CD36, CEL, CES1, CETP, CPT1A, CPT1B, CPT2, DGAT1, DGAT2, LIPA, LIPC, LIPE, LIPF, LIPG, LPL, MGLL, MOGAT1, MOGAT2, MOGAT3,
MTTP, P4HB, PLB1, PNLIP, PNLIPRP1, PNLIPRP2, PNPLA3, PNPLA4, SLC27A1

Link: http://www.hmdb.ca/metabolites/HMDB49531
